MRM2 (Homo sapiens): relations recorded in curated interaction databases

MRM2 interacts with AARS2 (BioGRID) [PMID 33961781]; ACSF2 (BioGRID) [PMID 33961781]; ACSF3 (BioGRID) [PMID 33961781]; ALDH4A1 (BioGRID) [PMID 33961781]; ARMC8 (BioGRID) [PMID 33961781]; ATPAF1 (BioGRID) [PMID 33961781]; BCKDK (BioGRID) [PMID 33961781]; BRCA1 (BioGRID) [PMID 22990118]; CAMK2D (IntAct/BioGRID) [PMID 28514442, 33961781]; CDK5RAP1 (BioGRID) [PMID 33961781]; CELA2B (IntAct/BioGRID) [PMID 26186194, 28514442, 33961781]; CLPX (BioGRID) [PMID 33961781]; CNP (BioGRID) [PMID 33961781]; CPS1 (BioGRID) [PMID 33961781]; CRAT (BioGRID) [PMID 33961781]; CUL3 (IntAct) [PMID 34591642]; DARS2 (BioGRID) [PMID 33961781]; FAHD1 (BioGRID) [PMID 33961781]; FECH (BioGRID) [PMID 33961781]; FTL (BioGRID) [PMID 33961781]; GATB (BioGRID) [PMID 33961781]; GID4 (BioGRID) [PMID 33961781]; GID8 (BioGRID) [PMID 33961781]; GLS (BioGRID) [PMID 33961781]; HECTD3 (BioGRID) [PMID 33961781].
MRM2 interacts with HSPD1 (IntAct/BioGRID) [PMID 28514442, 33961781]; HTRA4 (IntAct/BioGRID) [PMID 31470122]; IDE (BioGRID) [PMID 33961781]; IMPDH1 (IntAct/BioGRID) [PMID 28514442, 33961781]; KBTBD7 (IntAct/BioGRID) [PMID 28514442, 33961781]; LARS2 (BioGRID) [PMID 33961781]; LONP1 (BioGRID) [PMID 33961781]; MAEA (BioGRID) [PMID 33961781]; MALSU1 (BioGRID) [PMID 33961781]; MANSC1 (IntAct/BioGRID) [PMID 28514442, 33961781]; MCCC1 (BioGRID) [PMID 33961781]; METTL17 (BioGRID) [PMID 33961781]; MGME1 (BioGRID) [PMID 33961781]; MIPEP (BioGRID) [PMID 33961781]; MKLN1 (BioGRID) [PMID 33961781]; MRPL12 (IntAct/BioGRID) [PMID 28514442]; MRPL16 (BioGRID) [PMID 33961781]; MRRF (BioGRID) [PMID 33961781]; MTERF3 (BioGRID) [PMID 33961781]; MTG2 (BioGRID) [PMID 32877691]; MTIF2 (BioGRID) [PMID 33961781]; NDUFA10 (BioGRID) [PMID 33961781]; NDUFA2 (BioGRID) [PMID 33961781]; NDUFAF1 (BioGRID) [PMID 33961781]; NDUFAF7 (BioGRID) [PMID 33961781].
MRM2 interacts with NIT1 (IntAct/BioGRID) [PMID 28514442, 33961781]; PCCA (BioGRID) [PMID 33961781]; PCCB (BioGRID) [PMID 33961781]; PI15 (BioGRID) [PMID 33961781]; PIPSL (BioGRID) [PMID 33961781]; PLEKHA4 (BioGRID) [PMID 31091453]; PNPT1 (BioGRID) [PMID 33961781]; POLDIP2 (BioGRID) [PMID 33961781]; PREPL (BioGRID) [PMID 33961781]; PTCD1 (BioGRID) [PMID 33961781]; PUS1 (BioGRID) [PMID 33961781]; RANBP10 (BioGRID) [PMID 33961781]; RIGI (BioGRID) [PMID 32513696]; RMND5A (BioGRID) [PMID 33961781]; RNF123 (BioGRID) [PMID 33961781]; RNH1 (BioGRID) [PMID 33961781]; SLC31A1 (BioGRID) [PMID 33961781]; TMEM74 (BioGRID) [PMID 33961781]; TMLHE (BioGRID) [PMID 33961781]; TSFM (BioGRID) [PMID 33961781]; TSPAN5 (IntAct/BioGRID) [PMID 26186194, 28514442, 33961781]; UBAC1 (BioGRID) [PMID 33961781]; UBR1 (BioGRID) [PMID 33961781]; UQCC1 (BioGRID) [PMID 33961781]; UQCRFS1 (BioGRID) [PMID 33961781].
MRM2 interacts with VWA8 (BioGRID) [PMID 33961781]; WDR26 (BioGRID) [PMID 33961781]; YARS2 (BioGRID) [PMID 33961781]; ZMYND19 (BioGRID) [PMID 33961781]; ZNF131 (BioGRID) [PMID 26841866]; ZRANB1 (BioGRID) [PMID 35944360]; ZZEF1 (BioGRID) [PMID 33961781].